# congenital heart defects, dysmorphic facial features, and intellectual developmental disorder

Organism: Rattus norvegicus
Source: Rat Genome Database disease ontology annotations
Evidence codes: ISO sequence orthology; ISS sequence or structural similarity

A syndrome characterized by congenital heart defects, dysmorphic facial features, and impaired intellectual developmental that has material basis in heterozygous mutation in the CDK13 gene on chromosome 7p14.1.

Genes annotated directly (1):
- Cdk13 (cyclin-dependent kinase 13): ISO from OMIM; ISO from ClinVar PMID:25741868; ISO PMID:27479907; 4 more

Identifier: DOID:0112247
Synonyms: CDK13-Related CHDFIDD; CDK13-RELATED CONDITION; CDK13-Related Disorder; CHDFIDD
Parent terms: is a autosomal dominant disease; is a intellectual disability; is a congenital heart disease; is a syndrome; is a Facies; is a Developmental Disabilities; is a Craniofacial Abnormalities
